# T-helper 17 cell differentiation

Organism: Gallus gallus
Source: Gene Ontology annotations
Aspect: biological process
Evidence codes: IEA electronic annotation

The process in which a relatively unspecialized T cell acquires the specialized features of a T-helper 17 (Th17) cell. A Th17 cell is a CD4-positive, alpha-beta T cell with the phenotype RORgamma-t-positive that produces IL-17.

Genes annotated directly (2):
- ENTPD7 (ectonucleoside triphosphate diphosphohydrolase 7): involved in, IEA
- NFKBIZ (NFKB inhibitor zeta): involved in, IEA

Further genes annotated to more specific terms (1):
- IRF4 (interferon regulatory factor 4)

Identifier: GO:0072539
Parent terms: is a alpha-beta T cell activation involved in immune response; is a T cell differentiation involved in immune response; is a T-helper cell differentiation; part of T-helper 17 type immune response
Child terms with annotated genes: T-helper 17 cell lineage commitment (1)
